GO term: protein-glucosylgalactosylhydroxylysine glucosidase activity
Species: Dictyostelium discoideum
Database: Gene Ontology annotations
Description: Catalysis of the reaction: H2O + protein alpha-D-glucosyl-1,2-beta-D-galactosyl-L-hydroxylysine = protein beta-D-galactosyl-L-hydroxylysine + beta-D-glucose. The enzyme specifically hydrolyzes glucose from alpha-D-glucosyl- (1->2)-beta-D-galactosyl disaccharide units that are linked to hydroxylysine residues of collagen and collagen-like proteins.
Identifier: GO:0047402
Parent terms: is a glucosidase activity; is a catalytic activity, acting on a protein
Aspect: molecular function
Evidence codes: IEA electronic annotation; ISS sequence or structural similarity

Genes annotated directly (1):
- athl1 (acid trehalase-like protein 1): enables, IEA; ISS
